# positive regulation of epithelial cell proliferation involved in prostate gland development

Organism: Homo sapiens
Source: miEAA, miRPathDB GO Biological process mature

microRNAs (2):
- hsa-miR-34a-5p
- hsa-miR-6818-5p
